mitotic G1 DNA damage checkpoint signaling (GO:0031571)
Rattus norvegicus, miEAA, GO Annotations indirect mature

microRNAs (8):
- rno-miR-16-5p
- rno-miR-181a-5p
- rno-miR-26b-5p
- rno-miR-30a-5p
- rno-miR-30b-5p
- rno-miR-30c-5p
- rno-miR-322-5p
- rno-miR-34a-5p
